Organism: Homo sapiens
Source: miEAA, miRTarBase mature

microRNAs (32):
hsa-miR-122-5p hsa-miR-5003-3p hsa-miR-340-5p hsa-miR-25-3p hsa-miR-17-5p hsa-miR-1301-3p hsa-miR-221-3p hsa-miR-92a-3p hsa-miR-129-5p hsa-let-7c-3p hsa-miR-106b-5p hsa-miR-153-3p hsa-miR-32-5p hsa-miR-5589-3p hsa-miR-93-5p hsa-miR-20b-5p hsa-let-7a-2-3p hsa-miR-615-3p hsa-miR-519d-3p hsa-miR-181a-5p hsa-miR-20a-5p hsa-miR-3940-5p hsa-miR-493-5p hsa-miR-3163 hsa-miR-92b-3p
hsa-miR-363-3p hsa-miR-367-3p hsa-miR-137-3p hsa-let-7g-3p hsa-miR-4729 hsa-miR-4668-3p hsa-miR-20a-3p

microRNA set: USP28
